Transcription factor: AT5G08520 (part 2 of 2)
Species: Arabidopsis thaliana
Database: AGRIS AtRegNet

DAP-seq targets, PMID 27203113, continued:
AT5G38690, AT5G32404, AT5G51250, AT1G63420, AT3G13662, AT2G41620, CLE41, RBCS3B, AT4G28020, AT2G37370, AT5G07675, AT2G13450, AT5G35356, J8, AT1G02620, AT4G38060, FAR1, MAP3KA, AT2G27500, AT5G28500, AT5G62890, CYP707A3, AT2G07230, AT1G63560, AT3G27800,
MYB113, AT4G36850, AT5G09880, MIR447a, AT3G28216, AT5G26620, AT1G29080, SRS4, AT5G16730, CHX6B, AT2G10110, EBS3, AT5G42690, AT3G52060, AT4G28430, AT1G66720, MIR773a, AGP10, AT3G56080, CPISCA, AT4G15010, AT4G10160, CYP51G1, AT3G20150, AT2G07310,
AGL18, LTI78, AT1G64610, AT4G21445, YUC6, KCS12, AT5G45500, AT4G30680, MSRA5, AT4G06744, AT5G64910, AT2G31141, AT1G79130, ABCF3, MTM2, AT3G27321, ILR3, AT1G36020, ERD14, AT4G06491, AT5G38850, AT1G44810, ARFB1B, AT5G35575, AT2G15380,
AT5G53840, RPS18C, AT5G27920, AT1G01320, AT1G63855, LFR, AT2G40113, HDG11, AT4G02005, AT2G19140, AT1G65845, AT4G04140, AT2G40004, AT5G09850, AT5G27240, AT5G09445, AT2G11450, BBX21, WNK1, BGLU45, AT1G47940, AT5G51270, AT5G45650, AT5G35200, AT2G07540,
AT2G13410, AT1G76590, AT1G10585, AT5G04070, TTL2, MGP2, AT1G06630, AT4G06641, AT4G03965, AT2G31790, ATATH8, AT5G27410, MEB1, AT1G09590, AT5G02530, sks7, NTRA, AT5G48240, AT1G67340, AT4G04600, RSH2, AT4G26910, AT1G33700, ERD4, AT3G44805,
AT1G74240, SARD1, AT2G11166, CYP71B2, AT1G72200, AT5G57150, AT5G34835, AT2G05800, DEG3, AT4G08953, AT1G33080, CYP96A8, AT5G27830, AT1G76250, XRN4, EMB2756, AT1G32385, AT3G05570, EMB3120, TSD2, AT1G51400, AT3G15160, AT3G60961, AT5G50361, RALFL30,
SGT1B, AT4G06492, AT5G61660, RL5, AT1G12810, AT3G22430, DRIP2, AT3G50751, CLE2, PUM15, AT5G33300, AT5G27890, AT5G27400, AT1G33813, AT4G06630, AT1G58561, AT1G70430, AIP3, AT2G29280, AT5G66960, AT3G33083, AT4G08098, ATS3, AT2G21185, PGM2,
RAD52-2, AT1G43030, AT4G21216, MIOX4, AT5G21070, pPLAIIIbeta, AT5G28520, TO2, GAMMA CA3, CPNIFS, AT4G12530, PRPL35, AT1G03610, AT4G36000, AT5G24490, AT5G63640, YSL5, UMAMIT32, RP1, AT5G25451, ECT7, ERF73, AT3G55420, AT3G20655, TPS04,
Cand6, AT4G16680, AT4G08995, AT1G64190, XEG113, HAOX1, FQR1, AT1G03580, EMB2024, AT2G19460, AT2G35382, AT5G31770, CYP71A25, AT3G19400, RHS8, AT4G06612, AT5G07590, AT2G06822, CYCB2;3, AT3G42110, AT2G41790, AT3G02555, PTR2, AT3G15710, AT5G53620,
AT3G45400, AT1G03720, AT4G09587, DDB1A, PRA1.F4, LAC1, AT4G08596, AT5G44320, AT2G47390, AT2G15020, ABR1, AT4G08630, AT5G27967, AT3G60647, AT4G34920, RTM2, NIP4;2, AT5G17570, AT5G46030, AFO, FLS4, AT1G52155, AT3G25790, AT5G22390, AT1G05770,
AT3G44215, AT4G08096, AT2G10975, AT1G06090, AP4.3A, AGL62, AT3G07540, AT4G11340, AT5G48700, AT1G20640, GDU4, AT3G02270, AT5G14510, TAR2, AT1G29041, AT5G60150, AT5G24320, AT3G30110, AGO1, PME5, AT1G43630, CDKB2;2, AT1G68580, AT5G15140, HAG1,
AT4G21020, LHT2, AT5G37476, PRD1, SPL14, AT1G08592, AT5G32630, AT1G19835, AT1G76600, AT3G11405, CRK41, AT5G46580, AT2G33890, CPN60B, GulLO3, AT5G61100, AT1G35740, AT1G23150, AT1G66345, AT4G02317, AT2G27130, AT5G37520, AT1G48280, AT2G18490, PI-4KBETA1,
AT1G36490, AT1G07750, AT1G62480, ERD15, AT3G22160, AT1G44890, PAM68, AT2G18900, AT3G43200, AT1G63790, GolS10, AT1G25430, CDC48, AT1G67750, AT1G72820, AT5G37875, AT4G10200, AT3G45380, AT2G16980, GLR2.4, AT2G03460, AT5G61610, FRO6, HO4, SKIP2,
ZFHD1, AT5G62750, AT2G17115, AT2G09388, AT2G39320, MAD1, AT1G48780, AT4G31630, SNRK2.10, AT5G11880, AT2G44735, AT3G08020, AT3G48960, AT5G02440, AT2G43760, AT5G53451, AT4G16840, PRXR1, AT2G01810, AT5G28894, AT3G58030, AT3G62580, SYTB, DEAR2, AT4G07460,
AT5G54790, AT1G30820, AT3G29078, AT2G28053, NUDT10, AT1G09680, AR781, AT1G07700, GSL12, AT4G11910, AT3G25130, MC4, AT1G20230, ILL6, AT5G15190, AT5G13070, KAPP, PUP3, AT2G23093, AT5G15400, RPL15, TBP1, SERK2, MAPKKK6, AT2G05700,
SIP1, BXL1, AT4G36860, AT1G52100, AT2G35795, AT1G02391, TEM1, FUM2, AT2G13700, AT3G13940, AT2G34835, AT3G22970, ATSAC1B, AT4G07795, AT1G43680, AT3G05165, AT1G47410, NUDT5, AT4G38490, BT4, AT1G47300, AT1G36690, GRIK1, AT5G37125, AT3G25610,
TLP-3, AT4G07605, PRP3, AT1G42450, AT3G19390, AT5G42560, MIOX2, AT2G34230, AT1G35820, ACS, AT5G19420, GPAT4, SRFR1, AT5G52901, RMA3, AT4G19610, CYP735A2, AT2G10605, AT3G32387, AT3G55840, AT2G30740, GH9C3, AT4G17780, AT1G73440, AT3G05525,
CYCB1;3, AT4G26770, AT1G11090, OEP16-3, AT1G16790, AT5G46040, AT1G31072, G6PD1, GAMMA CA1, MKK3, AT2G41270, BBX27, AT5G03330, AT4G04692, AT1G29070, LTP, AT4G30050, SHV2, AT3G57310, AT4G22820, AT4G22635, AT1G26190, AT5G60130, AT4G33980, CLPB3,
AT1G53010, AT2G40120, CAT1, AMT1;2, ATL15, AT3G43684, AT2G34350, BGAL2, SDG16, EMB2107, AT4G12950, FAB1C, AT5G18490, IQD29, PIRL8, RABB1C, AFH1, AT3G22057, AT3G28370, AT3G30843, AT3G07150, AT5G17440, PRS, WRKY21, AT1G49520,
AT4G15520, IRX3, BBX12, AT1G67785, AT5G35320, AT2G04570, AT3G28350, AT3G18170, AT3G15920, AT2G16220, AT5G26640, DPB, AT1G10280, NRPD1A, AT4G34750, AT1G17147, AT4G06572, AT3G23270, AT3G42792, AT4G34770, AT5G32112, AT1G46192, AT3G26855, GSTT1, PIRL2,
AT2G04063, AT1G70200, CRF11, ATPC1, AT3G33121, AT3G06600, AT5G08230, AT1G28120, AT4G17930, AT2G06902, TSA1, AT5G46560, AT1G17410, AT1G65170, AT2G19840, TRM11, AT5G11460, AT1G22080, ASA2, AT2G41580, AT5G11720, AT4G08275, AT5G41750, GATA23, AT2G16505,
AT5G27850, TIM44-2, RUG3, AT4G36790, BUD2, AT2G33250, MYB52, KCO6, AT1G14170, XBCP3, ADF5, AT3G44810, AT5G37360, AT2G22350, ACA7, AT3G57320, AT4G29520, AT5G65660, SAM-2, AT1G24110, AT3G44070, MYB73, AT1G07702, AT5G33350, HB32,
AT5G50450, AT5G62510, HISN6B, ASP3, AT1G35570, AT5G28620, AT1G48490, AT1G50325, AT4G13575, AT1G05920, PTR3, AT4G17350, PSAN, AT1G75460, AT1G05150, AT3G14431, PPa4, AT1G22290, AT4G25235, AT2G17880, AT1G27050, AT1G63210, AT5G44830, AT1G22510, NEK2,
AT3G30769, MPK20, CLO4, AT4G15563, AT2G02590, AT3G22968, AT1G07210, AT3G05830, ETFBETA, GT-1, MLP31, AT2G16080, PMAT2, PHS1, AT1G20210, AT5G07770, AT2G34610, AT1G03700, AT3G30405, AT5G61710, Mfl1, AT1G01500, ECIP1, AT3G25725, AT1G41775,
AT5G20030, IPK1, AT1G56620, AT4G16790, AT1G60750, AT5G66540, ATS2, WRKY75, AT2G15815, NUDX14, ILP1, HIPP22, PYL10, AT1G21695, AT2G22230, AT4G35380, PTAC6, AT5G07800, AT5G53720, AT4G04290, AT3G01260, MYBL2, AT4G10480, AT5G65910, DIM1A,
AT1G04470, AT1G51080, AT1G78840, MRU1, AT2G11690, DAA1, AT5G48590, AT2G27375, AT4G36988, IPT1, AT5G38285, AT3G07070, AT1G52220, AT3G16370, AT1G61080, AT2G34655, AT4G16150, ROP2, AT5G54540, AT5G38440, AT4G24015, SCPL7, AT3G58510, SEU, AT1G60670,
LST8-1, AT4G14815, AT3G59020, AT1G70782, AT2G34740, AT5G49140, AT3G50730, AT5G64270, SDG29, AT1G23600, AT5G03837, KING1, TRFL10, AT5G42470, PDK, MAF3, AT4G07890, AT3G45690, AT4G05400, LHCB4.3, AT2G24560, AT1G35465, AT2G05590, AT3G05685, AT1G10682,
MLP43, WIH2, AT1G55960, AT1G48330, AT5G28605, QSOX1, AT3G19530, ZPR4, DRM1, AT2G38370, PRHA, AT3G11150, AT3G26480, AT4G06594, BGAL10, AT5G47360, ASE1, AT2G34150, AT5G63190, WES1, AT4G38810, AT4G02715, AT4G06632, AT3G62310, AT1G66510,
GAUT9, AT3G47800, AT5G08320, SPP1, HB33, AT5G51105, AT3G50130, AT3G43425, AT5G24352, SUVR5, AT1G63430, AOP2, AT1G33660, AT5G28960, RNL, AT5G67550, AT4G24050, RCA, NAC102, AT2G32310, CLC-C, TMT2, G1, SAR1, AT3G44400,
AT3G25550, EDA12, AT1G14220, NAC019, AT3G24250, AT3G33201, AT4G10700, AT3G14190, MRH6, AT1G36350, AT4G09630, MGT6, TUB4, AT1G60010, TAP46, CCT, AT1G63350, NF-YC7, AT4G30993, ZIP4, AT1G27752, AT5G56400, ICME-LIKE1, AT2G37600, cwINV4,
ABCB16, AT2G14045, AT1G76870, AT1G12310, AT4G21110, AT3G26750, AT1G08230, ALDH10A9, AT4G23110, AT5G06805, AT5G24210, UBP2, AT5G19060, EMB3137, AT1G56675, AT3G53010, AT4G12000, AT2G28360, AT5G28300, AT2G15950, CA1, ASML2, LOX5, AT3G10320, BCAT-1,
AT3G42900, AT2G34670, GLR2.9, AT5G28930, AT4G28290, AT1G49260, FBA7, AT5G53750, PLT1, AT5G28560, COBL2, AT1G42852, AT4G28080, PSK4, AT4G32530, STE1, AT5G41761, AT3G13674, AT5G47260, SLO2, AT3G21000, AT1G20920, AT2G06285, AT5G38810, AT1G67690,
AT1G26710, AT5G58720, AT2G31990, MEE31, RPP27, UMAMIT17, AT4G30410, AT2G28426, ABS2, RPP5, AT3G07310, AT1G32610, PHT4;6, NTF2B, AT3G51100, AT3G27210, AT1G19960, FT1, AT1G35610, AT2G14595, AT5G05965, AT1G12870, CSY2, AT2G29180, AT2G17033,
AT2G01740, ARAC5, AT5G50801, ACR3, RSL2, AT4G19510, ACHT1, AT2G39170, BGLU29, IQD28, AT2G13280, AT2G24960, AT3G23080, AT3G13061, EDA40, AT5G17760, AT3G07140, MPK18, NSH3, AT5G30490, AT4G15545, AT1G11370, AT5G20860, AT2G34186, PI-4KBETA2,
AT2G40570, BRX-LIKE3, AT1G80960, NAC095, CPK17, AT5G03180, EMB1865, AT4G26288, AT5G55040, PUB8, AT5G42660, CRK34, AT3G14320, AT4G17020, AT4G10603, MEE27, RL6, AT2G18010, AT5G55505, PIRL9, KUP5, AT3G28190, AT4G02910, AT1G47360, AT1G36622,
CCR3, AT4G15260, SHM7, AT5G30721, WNK7, NATA1, PORA, AT3G57940, ABCG43, NPR1, AT5G24880, ABCI18, AT1G29060, AT1G29000, AGL17, AT4G15765, AT2G22050, AT5G45220, AT2G33490, AT4G31355, AT3G51180, NUC-L1, AT5G63740, AT2G34290, AT3G28260,
AT1G17960, AT2G25400, EMB1006, TLL1, AT2G44120, AT1G77700, AT5G11080, AT3G46080, AT1G18090, AT1G34150, AT2G01023, IRX14, AT3G48185, AT5G51812, AT1G02890, CYP71B12, AT1G22480, AT1G21730, AT1G56220, AT2G21360, AT3G55940, AT3G04000, AIM1, ARK2, AT4G24710,
AT1G52090, CYP71B21, AT2G25890, CEF, PAD3, ATHM2, AT3G15630, AT3G45210, SCL1, AT5G19290, AT3G23970, AT1G18780, AT5G19960, PHB1, AT3G43835, AT1G71710, AT5G61345, AT5G62910, AT5G16120, PDF1.2, AT1G01115, AT5G38510, PPCK1, iqd2, NAC2,
RABA5E, XTH8, PrfB3, PSRP2, BGAL8, AT5G16720, AT1G79720, AT2G40980, NAC3, SCL8, AT2G33190, AT1G32160, PSRP6, AT3G16175, AT1G31840, AT4G14500, AT3G05670, AT1G62310, CBF2, RSU1, AT5G35120, AT3G61770, DFL1, AT4G24350, AT2G45300,
AT3G46260, PI4K GAMMA 4, APC2, NTF2A, WRKY3, AGL24, AT4G15740, STY2, AT4G27885, PnsB2, AT5G26710, AT5G59080, AT2G25730, AT1G32740, AT5G63220, AT3G45560, DDB1B, PP2-A13, AT5G28237, AT5G57181, AT2G28990, PSAT1, AT2G46300, AT4G16220, MYB56,
AT3G23650, SHM4, AT2G21385, AT1G30090, LDL3, AT2G21640, AT4G22520, AT5G44660, AT5G24915, AT3G31475, SUVH9, AT3G18350, AT1G35960, AT3G14240, GHS1, AT5G48200, AT2G06420, TLP1, AT5G44090, QRT2, AT2G05020, AT5G63520, AT4G14270, AT5G57840, AT5G33402,
LHY, ABCG30, AT2G10000, AT2G25640, GulLO2, AT5G17530, AT5G24370, AT2G04290, AT4G04655, AT4G06639, AT4G21460, AT2G23970, ckl3, AT3G04750, AGO2, NAC038, ARA1, AAE2, ADG1, AT2G39782, AT2G25780, PUM11, AT3G62860, CLS, AT5G15700,
PFA-DSP3, AT3G59230, AT1G47650, AT2G30060, EDM2, CP29, PID, AT3G29270, ENP, NHL12, MLO2, MTR4, AT1G19740, AT1G63060, AT3G23860, RPL12-B, CTR1, ABCG13, AT1G12720, AT3G51171, AT2G12650, AT5G22820, AT3G30742, AT3G21080, BKI1,
AT3G20680, scpl30, AT1G22110, WOX2, FPS1, AT2G17920, AT1G15290, AT1G78010, PFK6, EXO70B2, AT2G38695, AT2G11235, ACR11, PUT2, U3B, AT3G43832, PSD, CIA2, AT1G35210, IAR4, RL3, AT3G43090, AT5G66430, AT3G30214, TXND9,
AT5G15660, AT4G10820, AT2G11180, EMB1674, AT5G60530, AT4G39600, NFXL2, PDE312, AT5G27700, AT3G45242, AT5G53440, EMB2001, AGP21, AT5G14230, ZW2, RBP1, AT3G53400, AT3G16220, AT1G43171, AL4, AT3G03776, AT1G47946, AT5G28826, AT1G15470, APL4,
RCAR1, ABCC1, TRXF1, AT3G30456, AT1G72645, IAA8, CCH, LBD39, AT3G32475, PP2A-1, AT3G29255, MYB118, AT3G55080, AT1G64107, YY1, NAC007, PCAP1, PSK1, AFH14, AT4G31310, AT3G21400, GATA19, AT4G00752, AT1G65820, MSI2,
AT1G64628, RUP1, bZIP3, AT3G20541, ABCG7, AT4G08336, AT5G11900, AT4G34290, AT2G46550, AT4G02210, AT4G11375, RABG3E, AT5G47090, IREG2, AT5G02070, AT1G61688, AT1G26620, AT1G65875, AT1G28090, ICS2, AT3G16350, NFS1, AT3G12260, AT2G33730, AT5G66950,
AT5G55060, UGT71B6, AT2G06180, AT3G01316, AT5G28497, AT5G22990, AT5G43490, AT4G27130, AT5G06380, AT5G55660, AT3G13260, AT5G62820, AT5G25754, AT3G42460, AT4G04315, CBF1, AT3G11773, BGLU9, AT5G50310, AT2G03550, AT1G12830, AT4G03810, PHP, PnsB4, AT4G28085,
AT4G09150, GolS5, HMA2, FNR2, AT1G26410, AT1G29640, CLE3, AT2G27080, ANL2, AT5G58787, NIP5;1, OTLD1, IRX9-L, SUP, NPSN11, LBD9, AT3G24360, AT4G16640, QWRF2, AT1G77810, ATRZ-1A, AT5G42765, AT2G36500, AT5G07310, AT1G26610,
CB5-E, AT2G25910, AT4G15970, LGT5, AT1G03620, AT5G44820, PIP5K2, KUF1, PSB27, AT1G66540, ERF71, PRH75, AT3G28923, AT4G06613, AT3G04350, AT4G08395, AT1G75550, AT5G51910, AT2G39630, AT1G71840, AT1G35995, PPa6, AT3G17540, PUP6, SESA5,
VPS11, CYP79A2, AT5G50050, AT1G06890, AT4G05631, MPK19, AT5G27550, AT3G26614, GPAT3, NUDT11, AT1G06980, AT3G25400, NF-YC4, CLE1, AT5G19700, BAS, AT1G30340, AT3G25990, AT2G38010, AT4G09700, BON3, AT2G39410, DNMT2, AT5G28545, AT4G39960,
AT5G25500, AT5G42200, AT3G10035, AT2G13118, AT2G45850, AT4G10080, RCI2A, APE2, TPPH, AT3G20610, AT2G12230, AT5G34868, AT1G53250, AT3G30805, AT3G45252, NQR, AT1G41835, AT3G09162, LAC14, AT1G24267, AT5G10350, DOG1, AT5G05130, EMB3114, PRSL1,
AT1G08180, AT5G52540, HCF244, MYB40, AT5G49448, SADHU3-1, AT5G12110, AT4G20320, PLS, AT4G20310, UGT71C4, UCNL, RD28, AT1G24440, AT4G16146, BFT, AXR4, STM, SUT2, AT1G23037, AT2G40240, TOC75-III, XBAT31, SDHAF2, LTP2,
AT4G24290, AT3G43025, AT4G06660, AT3G50300, BEE2, AT3G03870, VAD1, AT5G65015, AT1G33050, AT2G15870, AT5G09840, TRZ4, AT2G42150, bZIP42, HB-7, AT1G30930, WNK10, AT1G22580, AT4G32060, AT2G40500, AT1G42530, AT3G11690, AT2G22201, AT5G67050, CCL,
CYP84A4, BGLU28, LOL1, EXL3, AT1G75360, AT4G37850, AT4G12980, AT2G40460, ECT10, AT5G45660, UMAMIT35, PLAT3, AT4G26540, AT5G28145, AT3G47940, AT2G15060, ETO1, AT3G05625, AT2G24340, LINC3, AT1G07380, BS1, AT5G42320, AT4G01290, AT3G23940,
AT3G11470, AT1G50590, AT1G53220, AT1G65240, AT1G49500, AT2G04865, AT5G26775, AT5G29624, AT3G33082, IWS1, TPR16, AT3G08620, TDT, AT3G46400, ZF14, AT5G22930, WRKY20, EDA24, AT4G35750, AT5G40900, RLP27, PSK6, AT3G59480, AT5G24260, AT2G21580,
ATERDJ3B, AT5G34857, AT1G35146, AMY3, AT5G57100, PTL, SWEET12, AT1G58235, AT5G50370, AT1G80970, AT1G37057, DOGT1, PAP1, AT2G36916, AT2G04060, AT5G31821, AT5G28285, AT5G27845, PGK, AT5G21910, AT1G01640, AT1G60000, AT1G11940, AT4G14272, AT4G27290,
TRM25, AT4G32765, AT4G05150, NAS3, AT1G50659, AT3G23450, AT2G07550, AT1G42430, SUC1, AT5G51055, AT4G17080, AT4G05583, APO1, ZFP4, PAH2, AT3G49115, AT1G34160, AT3G04525, AT4G25510, PRK2A, AT1G59725, AT2G01840, AT5G57510, AT2G31730, HB16,
AT3G61100, AMSH1, NIT1, GTR1, AT3G62570, AT1G26762, AT4G16024, XYL4, AT2G05914, ACAT2, AT5G46070, AT2G44820, GLYR2, AT2G30990, Hsp89.1, AT3G24200, AT2G06830, LOS1, PR1, AT2G35390, AT2G15017, CAB3, PFA-DSP2, AT5G61300, AT1G02630,
AT5G62780, VAMP714, AT5G44894, BSK11, AT2G11660, AT4G37190, AT2G07240, AT3G08960, UXS1, AT4G38040, AT4G15050, NRPB7, AT4G00232, ABA3, PCL1, PGLP2, AT1G16660, RIN4, BIR6, BGAL15, AT2G06000, AT3G05741, AT5G49665, AT3G15356, AT4G18340,
AT3G50337, AT5G48900, AT3G01961, HTA6, AT4G08110, AT4G05613, AT1G36936, AT5G62370, AT2G04190, AT3G49160, SUVH5, AT2G14190, NRPB4, AT5G28929, NUDT8, SDG20, AT1G71865, AT3G47190, ALB1, AT1G14580, AT4G26365, AT3G13280, AT5G15240, PTAC13, AT3G01790,
AT2G28310, HVA22E, AT1G69860, PHT1;9, TDP1, HCF136, WOL, PFD5, AT4G15470, GRF3, AT5G16960, AT5G06220, AT2G21420, AT1G42350, AT2G18240, AT3G60897, AT1G31850, DRT112, AT5G47860, HB34, BLH6, AT5G07810, TBL45, LAS1, FLA5,
AT5G41670, AT5G26345, AT1G57850, AT5G40316, AT1G19530, AT3G25573, AT2G05350, SWEET9, AT3G14040, AT3G22240, SCRL8, TIP2;2, BIP1, AT4G06566, AT3G42220, DIS1, AGP22, RBL7, AT2G07460, RARE1, FKBP15-1, SECE1, MYB94, DAC, AT5G64450,
BGLU6, AT4G34960, AT4G30990, AT3G53040, PUT4, WRI4, CER3, PUB26, AT5G19025, EIL3, AT2G13274, AT4G28005, AT1G68360, AT5G05210, DRP3A, AT5G37540, MIR395a, ZIP8, AT4G32295, AT1G53163, CDC6, CSLD6, AT5G04500, AT4G21970, GGT3,
AT1G16450, AT5G59990, TPX2, AT1G43575, AT5G55830, UVH3, RWA4, AT2G37470, HSFA6A, RFC2, AT5G01140, AT3G46840, BOP2, AT5G45960, AT4G03370, AT5G51470, AT2G44420, AT4G06708, AT4G33740, AOP1, AT1G37038, emb2726, AT3G22750, AT3G47200, YUC8,
AT5G43460, AT4G18150, YUC5, AT4G25070, AT1G36450, BSU1, AT3G29774, STP2, HB52, AGP9, RBR1, AT3G58570, AT3G58320, AT3G20200, AT4G22620, AT2G22690, AT2G01060, AT2G32580, DIR6, FTSH11, CPZ, AT5G44380, AT1G80950, AT2G01900, AT5G25550,
AT1G80780, CPSF73-II, AT2G26100, AT2G16015, CYP706A5, AT2G11778, CYP96A1, AT3G17770, CYCD3;3, AT3G52050, SCPL13, PDE327, TPK1, AT5G54530, AT4G09190, AT3G46300, AT2G13706, AT3G47490, UPB1, AT5G66600, LOX2, AT3G61825, AT2G41250, AT3G49601, STP14,
ACX1, PAO1, PIF4, AT5G07790, AT4G08450, AT1G34640, RBK2, LQY1, AT2G07780, AT2G40910, AT4G04316, AT1G13830, CHR8, PLDP1, LRS1, AT1G11670, AT1G18240, J20, AT5G35416, AT3G10430, GGPS2, MYB81, AT3G62120, AT3G54760, AT2G30942,
AT3G54940, CYP705A32, TRO, AT3G31373, AT5G63905, DIN9, AT1G36305, INT1, DEL2, PP2-A14, AT3G62060, AT1G14330, CYP94D1, APR1, NIT2, AT3G23760, AT5G47950, SLD1, AT4G08076, PYRD, GLX2-1, AT1G15045, CIPK15, AT5G54030, AT2G41190,
AT4G04260, GMI1, AT3G14700, AT3G02400, TBL33, IDD14, AT4G36120, ZIP7, ABA4, AT5G06278, AT4G02180, RMA1, PSBTN, AT1G35050, AT1G32660, AT1G78760, ckl4, LOH1, AT5G31122, CAD1, KT1, AT2G03933, ATMDAR2, AT4G01455, AT3G30839,
AT3G46370, AT1G70400, LUP1, AT1G06148, AT1G48010, AT2G43030, AT1G67420, AT5G40570, AT3G28705, AT1G76620, AT3G07620, AT3G19360, HB23, GRF1, PHT4;3, XTH7, ACS11, AT5G33398, AT4G31510, LCR49, AT1G64490, AOC2, D6PKL2, AT1G14730, AT4G01930,
AT2G30530, AT5G41755, AT4G11400, AT2G42370, GSR2, AT1G42460, ACX2, AT4G30940, RABA4C, RRS1, RBCS1A, PKT3, EFE, MYB101, SR1, AT1G61150, AT4G38120, AT1G79060, AT4G29770, AT5G06770, AT5G21970, APX6, AT4G38370, ROC3, STP4,
MMT, PIF3, TET8, TLP9, AT1G10740, RRA3, AT4G36970, HAL3A, AT2G16180, 3xHMG-box1, AT1G31300, AT4G01270, AT4G08091, BRG2, SDE3, AT4G29780, ECP63, Hop2, AT5G51680, AT5G17960, EIF2, sks4, AT2G45810, AT1G54905, AT3G01310,
REF6, AT4G39810, AT5G64341, AT3G29120, AT1G70518, XYP2, PATL1, AT5G39980, CES, ABCB1, CBL2, AT2G13116, AT4G21630, AT1G04555, AT4G06638, BT5, FLK, AT5G46600, LARP6a, AT4G16155, NF-YA2, NOF1, AT2G11190, AT5G22560, AT1G70820,
TAF12, AT3G42714, CHB3, AT5G53500, AT1G47910, CYP38, AT5G27860, YSL6, NOV, CRY1, AT1G07040, AT3G01175, AT5G64343, AT3G16851, AT1G79075, AT5G60260, AT2G40110, AT3G09850, AT2G24240, AT4G26990, AT4G04635, AT1G61660, AT5G59350, AT4G23470, AT3G10180,
AT2G04220, RABA6a, CAT2, MEE14, EMB3011, AT2G26160, NRPB6B, AT5G28235, AT2G29010, GSTU2, DAL1, AT3G51120, AT3G01322, AT1G43781, BT2, AT2G28680, AT3G52680, AT1G10455, MYB108, AT1G24938, VIN3, AT5G35425, IBR5, AT1G08900, LIL3:1,
AT4G12790, ELP, TBL7, AT5G64550, SAR2, AT1G18990, AT5G57960, AT3G45253, AT1G09310, AT1G01890, AT1G53543, emb1967, AT1G65481, TBL23, PIP2B, PSF1, scpl33, CYP71B20, AT1G35190, AT4G15885, CHUP1, AT1G17640, MSRB7, WRKY70, AT5G17090,
AT2G11600, AT1G21560, BLH5, AT5G15080, AT5G09711, AT1G07940, AILP1, CPL2, RABE1b, GA2OX8, AT4G03732, AT3G43710, WRKY58, AT2G45530, AT5G27730, AT1G74490, SCRL5, VEL2, LpxK, LSH6, AT3G31908, AT3G01690, TRN2, AT1G71200, AT5G15390,
AT5G51790, RGLG1, HSFB3, EMF1, AT3G12460, AT5G23890, SWEET2, AT1G36880, AT2G04400, AT4G32130, AT3G53360, UPL5, NDT1, AT5G52790, MYB59, AT2G41840, AT4G18975, AT2G43880, AT1G13195, AT3G12860, MCM5, AT4G26920, AT4G10190, AT3G27425, AT5G48020,
AT1G54240, AT1G14048, AT5G56160, AT1G09710, AT2G33320, AT2G24550, AT1G47740, HIP1, AT5G26670, BRG3, CDG1, AT5G58375, ATBETAFRUCT4, AT1G47730, AT1G72060, CZF1, AT3G43955, UCH1, AT1G29020, AT5G06670, SPDS3, AT3G10986, AT1G55175, AT4G18440, AT1G34480,
AT4G08078, AT1G54955, EDE1, TPR6, UPI, AT1G52810, VPS2.2, MYB24, CBL6, AT2G10253, EMB2083, AT1G66475, AT2G16110, PBRP, AT5G21535, AT4G00695, AT3G03880, AT2G10910, RR22, AT1G63820, NAC076, AT3G23310, APG5, ARF1A1C, AT1G47860,
AT4G04293, CSY1, APC10, AT3G44093, AT4G25940, AT4G17310, MIR869, SCPL27, AT2G06870, AT1G63295, AT2G46930, PDE340, AT5G64130, AT3G30213, AT3G06070, AT3G52105, AT1G23390, RTFL10, GLTP1, AT5G61540, AT1G75180, AT3G09020, RBP47C', AT1G34200, ARA-2,
INV-E, LACS6, MTO1
